Factor: KDM2A (lysine demethylase 2A)
Species: Homo sapiens
Database: ChIP-Atlas target genes
Method: ChIP-seq peaks within 1 kb of the transcription start site, averaged over public experiments; at most 1,000 genes are listed

Genes ranked by mean peak score (1000):
NPAS4, IQSEC3, XKR7, APPL2, RAB37, MRPL53, KRABD2, HTR5A, SNAPC5, NRAS, SUMF2, DNAJC9, MRPL44, FAM227B, DTWD1, FRA10AC1, SCRIB, EXOSC6, CCDC138, NDUFS3, KBTBD4, IMPDH2, TSSK6, NDUFA13, GTF3C3,
PA2G4, FBXW9, FKTN, GLRA1, SLC9B1, CCDC34, PEX39, DCAF10, POLG2, EPN1, CTNNBL1, DVL2, PRKAG1, USPL1, HMGB1, CFAP53, LRRC59, MRPL28, CCDC88A, GGA2, MRPL33, ACOX3, ACIN1, CHD8, EDC4,
SCFD1, SURF6, C19orf53, POLR2C, PEX3, ADAT2, INTS12, GSTCD, NXF1, FDX2, C18orf32, RABGEF1, TUBGCP6, ZCCHC4, COX18, NAT10, PLEKHM3, SYNRG, RIT1, WDR35, COMMD2, PRKRIP1, NUF2, CUL7, TBC1D19,
POMZP3, ATAT1, STX18, EXOC2, MPHOSPH8, CPLX2, BSCL2, TBCD, DPY19L4, TSFM, CDK5RAP1, MRPL39, GPS2, TEFM, AKAP8, RAD54L2, AMDHD2, VARS2, PLA2G12A, UROD, HECTD3, SF3B6, FAM228B, SCAMP3, CHGB,
MED23, MTRNR2L2, IFT56, NOL7, SLC24A1, RRP36, INTS14, TMEM14B, DDX1, GPN2, CTNNB1, TACO1, MTF2, CHAC2, APTX, STX16, SF3A3, SECISBP2, ZNF23, CCNC, L1CAM, DUS1L, NUDT17, SPOUT1, PRMT5,
SNRPB, FAM131A, SRPRA, ZNF843, GTF2H2C, PSMA6, ZNF34, GTF2H2, THUMPD1, LHFPL5, ZC3H13, GTF2H2C_2, CRK, ZSCAN12, TIGD1, EIF4E2, SMN2, SMN1, DCP1A, ZSCAN16, ANKRD40, ZBTB45, COMMD1, CCT4, CCAR2,
RBM45, METTL9, ZC3H3, SNAP25, IFT38, MTRNR2L8, ARFGAP2, CUL9, TRDMT1, GOT2, HMCES, SRA1, CYRIB, AFTPH, TXNDC17, KIAA0753, CD320, INSM2, CCNDBP1, SMAD5, COPS7B, ZC3H10, SUPT7L, SLC4A1AP, AGK,
NUS1, GPAA1, THOC5, MOB4, NEK10, SRSF11, GTF2A2, EXOSC9, MDP1, TRAF6, RAG1, ZFAND1, PABPN1, FAM133B, EEF1AKMT1, LRRC37A3, CRBN, OVCA2, ADAT1, NOC4L, DDX51, NOP2, MRPL3, TMEM101, TRIAP1,
SIRT7, H4C12, AARS2, BARHL1, TOP3B, MRPS28, C17orf75, AAR2, SLC44A1, LSM11, RAD23A, MNAT1, POLR2J3, CDC6, PDF, KRABD5, UNC80, USP30, MFF, VTA1, NMBR, POM121C, SSBP1, TM9SF1, MRPS18C,
HELQ, FBXO4, ERCC5, CRLS1, TRMT61B, ZNF609, ZSCAN9, ANGEL1, ERLEC1, ASB3, RPS15, ATXN2L, WASHC2C, NOLC1, GABARAP, NHLRC1, DNAJC24, DCDC1, WDR36, SPNS1, MRPL21, IGHMBP2, TPRKB, MVB12A, MEMO1,
AP3S2, PINX1, DNAJC25-GNG10, DNAJC25, MPV17, DTD2, POMT1, TMEM242, LONP2, ABCC11, DPM2, UBA52, NDUFAF5, ESF1, MTIF2, HBQ1, RPL37, TTC33, PCBP2, XRN1, ABCB6, DUS2, DDX28, VPS39, RARS1,
SERINC4, HYPK, COMMD9, IPO4, COPS8, KANSL3, HUS1, ADNP, CCNL1, SMIM26, DDX41, SDHAF3, YJU2B, RABGGTA, EPHA10, NOTCH2NLC, SLC25A21, MRPS31, USP21, CENPW, TSPAN10, NPLOC4, C5orf24, AGFG1, PYGO2,
LOC101928120, TMEM170A, CWC25, OPA1, TOMM6, SLC25A51, NEURL2, CTSA, MRPL10, LRRC46, ABCA7, MRPS15, POLR1F, IL10RB, NAA20, CDH24, TSN, COX16, HPCA, WDR24, GANAB, C16orf46, PAFAH2, TMEM179B, IRF9,
PSMC3IP, TMC7, R3HCC1, SRBD1, ITGB3BP, EFCAB7, TEX10, LATS1, RRM1, TIMM13, NUP54, NOC3L, SH3GL1, BBS1, SGSM3, RUVBL1, DNTTIP2, CMTR1, VEZF1, UQCC6, KDM1A, ZNF292, RCCD1, VCPKMT, TMEM230,
CELSR3, RUSF1, SNRPB2, MARCHF7, LSM5, IDI1, SUPT3H, UNC50, COA5, TAOK2, RBM4, GTF2IRD2B, IMPA1, RRN3, NOP9, DHRS1, BPTF, ARL6IP1, MFAP3, FAM114A2, MRPL16, NCOA5, NME1-NME2, NME1, NEK5,
PEX19, MTERF1, FRG1, NDST2, HINT3, TTC4, OSGEPL1, FITM2, POLD1, NAA80, HYAL3, ZNF846, CDC37L1, ADRA1D, TRIP11, C7orf25, TFPT, PRPF31, P4HA1, KRAS, RGL2, FBXW2, STEAP1, TVP23B, LARS2,
SCGN, BOD1L1, KATNA1, ZNF518A, SLC35F5, ATXN1L, FOXJ3, ZC3H6, IDH3B, TRIM52, ZNF337, MIPOL1, LSG1, DHRS4L1, MRPL40, HIRA, PET117, KAT14, ZNF212, NOL10, WTAP, SOD2, MYG1, RTF2, ANKFY1,
TOX4, RAB2B, GARS1, RGPD8, RGPD6, RGPD5, ZBED8L, EPRS1, NSFL1C, POLB, HIF1AN, FBXO22, MRM3, GLOD4, GRAMD1C, TAF9B, ARHGEF12, COPB1, STYX, MFSD1, VPS33A, COIL, GDAP1L1, PHF1, HAX1,
TSLIG3B, CCDC92B, DHRS4L2, RPS7, ADK, RANBP2, PGS1, KIF15, KIAA1143, TSEN15, FAM76B, CEP57, AURKAIP1, LRP12, DRG2, SPAG16, TAP2, ZKSCAN2, ZBTB11, DNAJC19, BZW1, LRRC73, STK4, SRCAP, LOC730183,
ZER1, ZNG1B, PCBD2, B3GAT3, TTPAL, NUDT15, ANKRD46, GORASP2, DMAP1, SPRYD7, DDX18, TRMU, RPTOR, MRPL58, SLC39A3, PARPBP, NUP37, SAAL1, CCDC24, POFUT3, RBBP5, CCDC30, VAC14, AQR, POLR2M,
SF3B5, POLR3B, GINS1, ZNG1E, ZNG1C, TPK1, ZNF778, EEFSEC, ASF1A, VPS4A, DYNLT2, SMARCD2, ERMARD, RWDD1, EFTUD2, DNAAF19, LDAH, SNX17, SLC35A3, EIF2B4, SNRPC, CAAP1, TRMT44, VWA8, DEF8,
TMEM41A, NEK9, CDK11A, RBM28, RTTN, GOSR1, C8orf76, RBM4B, GMCL1, SMIM8, DIAPH1, GRM1, HEMK2, LRRC40, ZNG1F, PSMD6, OAZ3, MRPL9, WDR70, NDUFB6, RPL27, MSTO1, HEATR5A, SNRNP200, PPP4C,
WDR27, C6orf120, MTFR2, NAGPA, ZNF133, ZNF165, RBM17, SREK1IP1, POLR1H, CWC27, TMEM126A, MYCBP, NDUFS7, INPP5K, PPP1R37, ANKRD17, TAMM41, GABPA, DDX19A, ATP5PF, SNRPD1, MITD1, C10orf88, RNF103, ABCC6,
PSMF1, RBM12, CPNE1, ARL2BP, RFC1, NCBP2AS2, NCBP2, PKN2, RCC1, PPP2CB, STOML2, HEXA, ALKBH3, WASHC5, NSMCE2, DDAH2, TDRD7, XRN2, ROMO1, PKIG, NFS1, SCAND3, PSMD3, DLAT, MAPK8IP2,
UBR4, SEC23A, EIF2D, GNAL, DPH5, ENOSF1, DHRS11, CSPP1, CRTC2, ZNF76, SEC62, LAMP1, PGRMC2, HIBCH, ZNF461, MANBAL, TAF3, BRIX1, NLE1, TMA16, TBL3, SST, MIEN1, ZNF391, PLK1,
NPHP1, FAAH, POLR3E, NTSR2, EXD2, NDUFA2, IK, ZNF77, ZFAND2B, ZMPSTE24, ZNF513, LENG9, SSRP1, KHK, SPRYD4, ATR, SIVA1, FAN1, POP5, CHEK1, ABCA3, VPS25, TRIP4, PGBD1, CPSF1,
TAP1, PSMB9, NSUN5, NECAP2, TCEA2, EXOG, RBM15B, LZTR1, NUDT16L1, G6PC3, ZNG1A, REPS1, ANAPC4, PBK, MARCHF8, ARL5A, NOTCH2, ARL14EP, COQ9, CIAPIN1, DSTYK, TRMO, NUP214, OST4, ABCF3,
COX20, C18orf21, BUD13, AMZ2, GMPPB, DPP8, ADPGK, RPP21, STMN3, KIAA1958, HSDL2-AS1, WDR11, SUPT16H, SEC22A, TAS1R1, RABIF, NOL9, ZMAT2, VGF, RAB5IF, SRRM3, NUP153, FIS1, AP4E1, TTC5,
KAT8, XKR9, MAN2C1, LACTB2, PYROXD1, OGDHL, TCF12, GTF2IRD2, NDUFAF1, ATG16L1, BIRC2, CSKMT, C11orf98, SH2B1, TTC17, IKZF3, MTLN, PIP4K2B, MRPS5, TOMM22, CTR9, CDC73, ZNF668, ZNF646, WHR1,
ELK4, DXO, TTLL4, FAF1, TRPC4AP, THAP4, ATG4B, PPIL1, HES3, RIMOC1, VRK2, CXorf38, USP31, MRPS23, GALE, KLHDC4, CHUK, CNOT11, RCE1, TWNK, MRPL43, COPS9, C16orf95, CCDC59, THOC1,
PRPF18, DIS3L2, TPD52L1, TM7SF2, NOTCH2NLB, API5, ADPRS, KIF16B, AASDH, ZNHIT2, ZNF205, TOMM5, SLC25A42, FGFBP3, ZNF202, SEZ6, RBBP6, ABT1, WDR53, IFT70B, STEAP2, FBXO45, UBE2G1, DCLRE1B, BIRC6,
AP4B1, ZSCAN26, MATR3, CSTF1, AURKA, MMP24, ECI1, H4C11, EIF4A1, PIGBOS1, PIGB, KCNH6, TTI1, RPRD1B, TMEM248, ZC3H15, SECISBP2L, SATB2, DONSON, MAGOHB, ERMP1, UCKL1, MRPS10, MIA2, CFAP69,
RPS20, LRRC57, HAUS2, PPIL4, TMF1, COMMD4, NBPF1, FANCG, TMEM80, DEAF1, AS3MT, PPA2, RTEL1, BECN1, C20orf144, AP3B1, TTC32, KCTD5, STAT3, STAT1, SH3BGRL3, VTI1B, ERCC6L2, VPS36, PCID2,
BLTP2, CUL4A, DNAAF11, TEX14, SSNA1, RAD51C, MTMR6, ANAPC2, TCAF2, PMF1-BGLAP, PMF1, IST1, GPX1, DYNLRB1, FYRD1, PNPT1, ZNF26, WFDC3, DNTTIP1, RABGAP1, CEMP1, BBS5, SAR1B, RRP15, DIDO1,
PRICKLE4, PPP2R1B, FRS3, NCOA3, XXYLT1, NAF1, RNF216, MCOLN1, HS3ST2, VIRMA, DDX56, PTPRN, DPH1, MOV10, GOLGA1, TRIM46, STAM2, KRTCAP2, FAM174C, NPPB, CEP120, PREPL, CAMKMT, ACSL3, TMEM222,
SLC25A10, RPL6, PTPN11, DCPS, UTP3, ZNF432, SDHD, JRK, SLX9, C6orf89, TOR1A, PSMD12, GOLGA3, CAPNS1, SLC7A6OS, PRMT7, DNAJC6, SCAND1, CRYM, UBE2Z, GPATCH1, ZNF451, YARS1, S100PBP, METTL2A,
ZNF587, CALM1, ZFP30, CPE, POLD3, WDR90, PGBD5, OXSM, NGLY1, INTS15, POMP, VWC2L, NKIRAS2, NR1H3, ACP2, YWHAB, PKP4, CYB561D1, NEIL2, MARVELD2, ACBD4, NOL11, NCBP3, GATD3B, GATD3,
CCDC50, NOXA1, RNASEH1, FANCD2, USP19, TBP, PSMB1, PHKG2, GLE1, TOPORS, TZMP1, PTEN, KLLN, GINS3, HDDC2, ANKRD36C, FANCL, BACC1, AGBL2, BAG2, DR1, CYSTM1, RDH14, DCAKD, CFL2,
FANK1, TCTN3, CCZ1B, PPP4R3B, ALG10, ZBTB40, PPARD, KTI12, TUBGCP3, ZNF268, PLCB1, MLX, ZNF721, PYROXD2, PIGG, ZNF425, ZNF398, BRF2, PDE1C, ITGB1, SPEF2, MRPS2, PIERCE1, ZNF770, STAG1,
PTPN4, LAMTOR5, C1QBP, EDEM2, TBPL1, PDCD6, C1GALT1C1L, SVOP, TANGO6, ZNF696, PSMG1, FANCI, SNX18, SRRT, C1D, ANKAR, MST1, MAP3K4, ELOA, TMX4, NHEJ1, EIF2B3, TMED1, SLC9A8, PIGK
